Compound: CHLOROTHALONIL
Species: Homo sapiens
Database: DSigDB
Evidence: ChEMBL activity

Targets (5):
- MAPK1 (mitogen-activated protein kinase 1): Potency 1995.3 nM; Potency 3981.1 nM; Potency 2238.7 nM
- CYP3A4 (cytochrome P450 family 3 subfamily A member 4): Potency 3162.3 nM
- MAPT (microtubule associated protein tau): Potency 2238.7 nM
- HPGD (15-hydroxyprostaglandin dehydrogenase): Potency 2511.9 nM
- TP53 (tumor protein p53): Potency 3981.1 nM; Potency 6309.6 nM
